p21waf1
Homo sapiens, Harmonizome dataset GeneRIF Biological Term Annotations

Set type: biological term
Association: gene-biological term associations from literature-supported statements describing functions of genes
Measurement: association by literature curation

Genes (69):
- ARID3A (AT-rich interaction domain 3A)
- ATF2 (activating transcription factor 2)
- BAX (BCL2 associated X, apoptosis regulator)
- BCL2 (BCL2 apoptosis regulator)
- BCL2L11 (BCL2 like 11)
- CBX8 (chromobox 8)
- CCNB1 (cyclin B1)
- CCND1 (cyclin D1)
- CCNE1 (cyclin E1)
- CD44 (CD44 molecule (IN blood group))
- CDK1 (cyclin dependent kinase 1)
- CDK4 (cyclin dependent kinase 4)
- CDK9 (cyclin dependent kinase 9)
- CDKN1A (cyclin dependent kinase inhibitor 1A)
- CDKN1B (cyclin dependent kinase inhibitor 1B)
- CDKN2A (cyclin dependent kinase inhibitor 2A)
- CDKN2B (cyclin dependent kinase inhibitor 2B)
- DAPK1 (death associated protein kinase 1)
- DEFB4A (defensin beta 4A)
- ELAVL1 (ELAV like RNA binding protein 1)
- ESR1 (estrogen receptor 1)
- HEPACAM (hepatic and glial cell adhesion molecule)
- IL20 (interleukin 20)
- IL4 (interleukin 4)
- LCMT2 (leucine carboxyl methyltransferase 2)
- MAD2L1 (mitotic arrest deficient 2 like 1)
- MAPK1 (mitogen-activated protein kinase 1)
- MAPK8 (mitogen-activated protein kinase 8)
- MDM2 (MDM2 proto-oncogene)
- MMP9 (matrix metallopeptidase 9)
- MSI1 (musashi RNA binding protein 1)
- MYC (MYC proto-oncogene, bHLH transcription factor)
- MYCN (MYCN proto-oncogene, bHLH transcription factor)
- NFKB1 (nuclear factor kappa B subunit 1)
- NR0B2 (nuclear receptor subfamily 0 group B member 2)
- PARP1 (poly(ADP-ribose) polymerase 1)
- PCBP1 (poly(rC) binding protein 1)
- PCNA (proliferating cell nuclear antigen)
- PDPK1 (3-phosphoinositide dependent protein kinase 1)
- PLK1 (polo like kinase 1)
- PPP5C (protein phosphatase 5 catalytic subunit)
- PRTN3 (proteinase 3)
- PTEN (phosphatase and tensin homolog)
- PTK2 (protein tyrosine kinase 2)
- RAD9A (RAD9 checkpoint clamp component A)
- RB1 (RB transcriptional corepressor 1)
- RNF114 (ring finger protein 114)
- RNF144B (ring finger protein 144B)
- RUNX1T1 (RUNX1 partner transcriptional co-repressor 1)
- S100A4 (S100 calcium binding protein A4)
- SALL2 (spalt like transcription factor 2)
- SIRT1 (sirtuin 1)
- SKP2 (S-phase kinase associated protein 2)
- SMAD2 (SMAD family member 2)
- SMAD4 (SMAD family member 4)
- SP1 (Sp1 transcription factor)
- STK11 (serine/threonine kinase 11)
- STK3 (serine/threonine kinase 3)
- STK4 (serine/threonine kinase 4)
- TERT (telomerase reverse transcriptase)
- TGFB1 (transforming growth factor beta 1)
- THBS1 (thrombospondin 1)
- TNF (tumor necrosis factor)
- TP53 (tumor protein p53)
- TXN (thioredoxin)
- TXNIP (thioredoxin interacting protein)
- UHRF2 (ubiquitin like with PHD and ring finger domains 2)
- WIF1 (Wnt inhibitory factor 1)
- ZNF148 (zinc finger protein 148)
